Set: tspo
Organism: Homo sapiens
Source: Harmonizome dataset GeneRIF Biological Term Annotations
Set type: biological term
Association: gene-biological term associations from literature-supported statements describing functions of genes
Measurement: association by literature curation
translocator protein (18kDa). Present mainly in the mitochondrial compartment of peripheral tissues, the protein encoded by this gene interacts with some benzodiazepines and has different affinities than its endogenous counterpart. The protein is a key factor in the flow of cholesterol into mitochondria to permit the initiation of steroid hormone synthesis. Alternatively spliced transcript variants have been reported; one of the variants lacks an internal exon and is considered non-coding, and the other variants encode the same protein. [provided by RefSeq, Feb 2012] (NCBI Entrez Gene Database, 706)

Genes (2):
- TSPO (translocator protein)
- TNFRSF11B (TNF receptor superfamily member 11b)
